Organism: Homo sapiens
Source: Rat Genome Database disease ontology annotations
Evidence codes: EXP inferred from experiment

Genes annotated directly (3):
- CAV3 (caveolin 3): EXP from CTD PMID:21082655
- OXTR (oxytocin receptor): EXP from CTD PMID:21082655
- SRGAP3 (SLIT-ROBO Rho GTPase activating protein 3): EXP from CTD PMID:21082655

Disease: Chromosome 3, Monosomy 3p25
Identifier: DOID:9003129
Synonyms: Deletion 3p25; Monosomy 3p25
Parent terms: is a Chromosome Deletion
